# positive regulation of hydrogen peroxide-mediated programmed cell death

Organism: Macaca mulatta
Source: Gene Ontology annotations
Aspect: biological process
Evidence codes: IEA electronic annotation

Any process that activates or increases the frequency, rate or extent of hydrogen peroxide-mediated programmed cell death.

Genes annotated directly (1):
- PAWR (pro-apoptotic WT1 regulator): involved in, IEA

Identifier: GO:1901300
Synonyms: up regulation of hydrogen peroxide-mediated programmed cell death; up-regulation of hydrogen peroxide-mediated programmed cell death; upregulation of hydrogen peroxide-mediated programmed cell death
Parent terms: is a positive regulation of programmed cell death; is a regulation of hydrogen peroxide-mediated programmed cell death
Regulates: positively regulates hydrogen peroxide-mediated programmed cell death
